Organism: Rattus norvegicus
Source: Rat Genome Database disease ontology annotations
Evidence codes: ISO sequence orthology

Genes annotated directly (1):
- Jph2 (junctophilin 2): ISO from OMIM; ISO from ClinVar PMID:17476457

Disease: hypertrophic cardiomyopathy 17
A familial hypertrophic cardiomyopathy that has material basis in heterozygous mutation in the junctophilin gene (JPH2) on chromosome 20q12.
Identifier: DOID:0110323
Synonyms: cardiomyopathy familial hypertrophic 17; CMH17
Parent terms: is a familial hypertrophic cardiomyopathy
